# larval NPF-DL1 cell

Organism: Drosophila melanogaster
Source: Alliance of Genome Resources curated wild-type expression

Larval NPF-expressing neuron with its cell body situated in the dorsolateral protocerebrum (DLP) (Rohwedder et al., 2015). A large branch innervates the basolateral protocerebrum (BLP) and, to a smaller extent, the DLP (Rohwedder et al., 2015). Here its innervation is mostly postsynaptic and the neuron splits several times (Rohwedder et al., 2015). The presynaptic branch of the neuron crosses the midline and projects medially through the contralateral subesophageal ganglion to the ventral nerve cord (VNC) (Rohwedder et al., 2015). At the end of the VNC the neuron loops back at least one abdominal segment (Rohwedder et al., 2015). There is one of these cells per hemisphere and it also expresses Dh31 (Park et al., 2008).

Genes expressed here (1):
- NPF (neuropeptide F): (third instar larval stage, in situ reporter) PMID:26234537

Identifier: FBbt:00047251
Synonyms: larval dNPF-DL1 cell; larval dNPF-DL1 neuron; larval NPF-DL1 neuron; larval NPF-M cell
Parent terms: is a larval NPF neuron; is a larval descending neuron to VNC
